Organism: Homo sapiens
Source: Harmonizome dataset GeneRIF Biological Term Annotations
Set type: biological term
Association: gene-biological term associations from literature-supported statements describing functions of genes
Measurement: association by literature curation

Genes (9):
ADRB3, CCR2, CXCL12, CYP2C9, FTO, FXN, HIF1A, PDE4D, TP53

Set: moscow
